MP_DISORGANIZED_RETINA_INNER_NUCLEAR_LAYER
Mus musculus, MSigDB 2026.2.Mm, Mammalian Phenotype Ontology

derangement of the normal pattern of the retinal layer that contains the cell bodies of bipolar, horizontal, and amacrine cells

Exact source: MP:0008512

Members (13):
- Vldlr (very low density lipoprotein receptor)
- Rpl24 (ribosomal protein L24)
- Map1b (microtubule-associated protein 1B)
- Asic3 (acid-sensing ion channel 3)
- Rs1 (retinoschisis (X-linked, juvenile) 1 (human))
- Lgr4 (leucine-rich repeat-containing G protein-coupled receptor 4)
- Nr2e1 (nuclear receptor subfamily 2, group E, member 1)
- Dscam (DS cell adhesion molecule)
- Sirt1 (sirtuin 1)
- Lrp5 (low density lipoprotein receptor-related protein 5)
- Nmnat1 (nicotinamide nucleotide adenylyltransferase 1)
- Sod1 (superoxide dismutase 1, soluble)
- Nphp1 (nephronophthisis 1 (juvenile) homolog (human))
